Proteins Mutated in Cochlear Hair Cell Stereocilia
Homo sapiens, Enrichr library Elsevier Pathway Collection

Set type: genes taking part in a curated pathway
Resource: http://www.transgene.ru/disease-pathways/

Genes (11):
- ADGRV1 (adhesion G protein-coupled receptor V1)
- CDH23 (cadherin related 23)
- CIB2 (calcium and integrin binding family member 2)
- CLRN1 (clarin 1)
- MYO7A (myosin VIIA)
- PCDH15 (protocadherin related 15)
- USH1C (USH1 protein network component harmonin)
- USH1G (USH1 protein network component sans)
- USH2A (usherin)
- VEZT (vezatin, adherens junctions transmembrane protein)
- WHRN (whirlin)
